Coronary Artery Dissection, Spontaneous
Homo sapiens, Harmonizome dataset DisGeNET Gene-Disease Associations

Link: https://www.disgenet.org/browser/0/1/0/C1852540
Set type: disease
Association: gene-disease associations curated from genetic association studies
Measurement: genetic association by data aggregation from genome-wide association and other genetic association studies

Genes (11):
ACSS2, EDN1, ACADS, DLD, SMAD3, TLN1, LAD1, PLA2G15, ITGB2, TSR1, ACCS
